Organism: Schizosaccharomyces pombe
Source: PomBase single-locus phenotype annotations

Genes whose perturbation gives this phenotype (4):
- pcn1 (DNA polymerase delta processivity factor): pcn1+ (wild_type, Overexpression, microscopy) PMID:1361173
- ssp1 (calcium/calmodulin-dependent (CaMKK) protein kinase Ssp1): ssp1-068 (unknown, Not assayed or wild type, microscopy) PMID:7628434
- dsk1 (SR protein-specific kinase Dsk1): dsk1+ (wild_type, Overexpression, microscopy) PMID:8485317
- pfh1 (DNA repair and recombination protein): pfh1-R20 (nucleotide_mutation, Not assayed or wild type, microscopy) PMID:12409464

Further genes annotated to more specific terms (71):
- imp1 (importin alpha family nuclear import signal receptor adaptor Imp1)
- cdc5 (splicing factor Cdc5)
- tif1 (translation initiation factor eIF4A Tif1)
- dna2 (DNA replication endonuclease-helicase Dna2)
- cdc14 (SIN component Cdc14)
- rum1 (CDK inhibitor Rum1)
- cdc10 (DNA-binding transcription factor, MBF transcription factor complex subunit Cdc10)
- mcm4 (MCM DNA helicase complex subunit Mcm4)
- cdc25 (protein tyrosine phosphatase Cdc25)
- nuc2 (anaphase-promoting complex TPR lobe subcomplex subunit Apc3)
- dis1 (TOG/XMAP215 microtubule plus end tracking polymerase Dis1)
- mcl1 (DNA polymerase alpha accessory factor Mcl1)
- cdc17 (ATP-dependent DNA replication ligase Cdc17)
- smc6 (Smc5-6 complex SMC P-loop ATPase subunit Smc6)
- cdc45 (DNA replication pre-initiation complex subunit Cdc45)
- nap1 (histone H2A-H2B chaperone Nap1)
- nda3 (beta-1 tubulin)
- alp4 (gamma tubulin complex GCP2 subunit Alp4)
- cdc13 (G2/M B-type cyclin Cdc13)
- mcm5 (MCM DNA helicase complex subunit Mcm5)
- SPOM_SPAC11D3.06 (MatE family transporter)
- cut15 (karyopherin alpha Cut15)
- cdc18 (MCM loader)
- alp5 (chromatin-remodeling complex subunit Arp4)
- cdc20 (DNA polymerase epsilon catalytic subunit Cdc20)
- orc1 (origin recognition complex subunit Orc1)
- orc5 (origin recognition complex subunit Orc5)
- spp2 (DNA primase large subunit Spp2)
- res1 (MBF transcription factor complex subunit Res1)
- cwf15 (protein Cwf15)
- cut12 (protein Cut12)
- cdc27 (DNA polymerase delta subunit Cdc27)
- ark1 (aurora kinase)
- spb70 (DNA-directed DNA polymerase alpha subunit Spb70)
- sds21 (serine/threonine protein phosphatase PP1 catalytic subunit Sds21)
- spp1 (DNA primase catalytic subunit Spp1)
- cut23 (anaphase-promoting complex TPR lobe subcomplex subunit Apc8)
- gfh1 (gamma tubulin complex GCP4 subunit Gfh1)
- dad5 (DASH complex subunit Dad5)
- cdc1 (DNA-directed DNA polymerase delta subunit Cdc1)
- cdc28 (ATP-dependent RNA helicase Cdc28)
- rad4 (BRCT domain protein Rad4)
- hsk1 (Dbf4(Dfp1)-dependent protein kinase Hsk1)
- prp12 (U2 snRNP-associated protein)
- sfh1 (RSC complex subunit Sfh1)
- pol1 (DNA-directed DNA polymerase alpha catalytic subunit POL1)
- cut9 (anaphase-promoting complex TPR lobe subcomplex subunit Cut9/Apc6)
- chk1 (protein kinase Chk1)
- orc4 (origin recognition complex subunit Orc4)
- mcm7 (DNA replication licensing factor Mcm7)
- mcm6 (MCM DNA helicase complex subunit Mcm6)
- mcm2 (MCM DNA helicase complex subunit Mcm2)
- dpb2 (DNA polymerase epsilon catalytic subunit B Dpb2)
- tbf1 (DNA-binding factor Trf1)
- cdc22 (ribonucleoside reductase large subunit Cdc22)
- srk1 (MAPK-activated protein kinase Srk1)
- crm1 (karyopherin/importin beta family nuclear export signal receptor Crm1)
- top3 (DNA topoisomerase III)
- cdc31 (centrin)
- plo1 (Polo kinase Plo1)
- mis4 (adherin Mis4)
- cdc23 (MCM-associated protein Mcm10)
- dfp1 (Hsk1-Dfp1 kinase complex regulatory subunit Dfp1)
- ubc11 (ubiquitin-conjugating enzyme E2-C Ubc11)
- cdc24 (DNA replication protein Cdc24)
- cdc2 (cyclin-dependent protein kinase Cdk1/Cdc2)
- prp16 (ATP-dependent RNA helicase Prp16)
- cdc6 (DNA-directed DNA polymerase delta Cdc6)
- toe3 (transcription factor)
- orc2 (origin recognition complex subunit Orc2)
- dma1 (mitotic spindle checkpoint ubiquitin ligase Dma1)

Phenotype: elongated mononucleate vegetative cell
A cell phenotype in which a cell contains one nucleus, is longer than normal, and has a greater length:diameter ratio than normal.
Identifier: FYPO:0001916
Synonyms: elongated mononucleate cell during vegetative growth; long mononucleate cell
Parent terms: is a mononucleate vegetative cell; is a elongated vegetative cell
Child terms with annotated genes: inviable elongated mononucleate vegetative cell (64); elongated mononucleate aseptate vegetative cell (53)
